Set: 8-oxo-7,8-dihydrodeoxyguanosine triphosphate pyrophosphatase activity
Species: Homo sapiens
Database: Harmonizome dataset GO Molecular Function Annotations 2025
Description: Catalysis of the reaction: 8-oxo-7,8-dihydrodeoxyguanosine-triphosphate + H2O = 8-oxo-7,8-dihydrodeoxyguanosine phosphate + diphosphate. 8-oxo-7,8-dihydrodeoxyguanosine-triphosphate, or 8-oxo-dGTP, is the oxidised form of the free guanine nucleotide and can act as a potent mutagenic substrate for DNA synthesis causing transversion mutations. 8-oxo-dGTPase hydrolyses 8-oxo-dGTP to its monophosphate form to prevent the misincorporation of 8-oxo-dGTP into cellular DNA. (Gene Ontology, GO_0035539)
Link: http://amigo.geneontology.org/amigo/term/GO:0035539
Set type: molecular function
Association: gene-molecular function associations from curated gene annotations
Measurement: association by literature curation

Genes (2):
NUDT1, NUDT15
